Structure: neurohypophysis
Species: Danio rerio
Database: Alliance of Genome Resources curated wild-type expression
Identifier: ZFA:0001271
Synonyms: posterior pituitary
Parent terms: is a anatomical entity; is a multi-tissue structure; part of hypophysis
Child terms with annotated genes: infundibulum (2)
Aspect: zebrafish anatomy

Genes expressed here (13):
- fgf3 (fibroblast growth factor 3): (Pharyngula:Prim-15, RNA in situ) PMID:23404108
- crabp1a (cellular retinoic acid binding protein 1a): (Pharyngula:Prim-5, RNA in situ) PMID:16008556; (Pharyngula:Prim-25, RNA in situ) PMID:16008556; 8 more
- stmn1b (stathmin 1b): (Larval:Protruding-mouth, RNA in situ) PMID:19166982
- fzd8b (frizzled class receptor 8b): (Pharyngula:Prim-25, RNA in situ); (Segmentation:20-25 somites, RNA in situ); 5 more
- kiss1ra (KISS1 receptor a): (Adult, immunohistochemistry) PMID:31471710
- oxt (oxytocin): (Larval:Protruding-mouth, immunohistochemistry) PMID:22014522
- pomca (proopiomelanocortin a): (Larval:Day 5, RNA in situ) PMID:28938470; (Larval:Day 6, RNA in situ) PMID:17373855; 2 more
- trpm3 (transient receptor potential cation channel, subfamily M, member 3): (Hatching:Long-pec, RNA in situ) PMID:23908157
- avp (arginine vasopressin): (Larval:Day 5, immunohistochemistry) PMID:18330923; (Larval:Day 5, immunohistochemistry) PMID:23404108; 1 more
- ascl1a (achaete-scute family bHLH transcription factor 1a): (Larval:Day 5, RNA in situ) PMID:16481349
- cnga2a (cyclic nucleotide gated channel subunit alpha 2a): (Larval:Days 7-13, immunohistochemistry) PMID:19778592
- sfrp5 (secreted frizzled-related protein 5): (Hatching:Long-pec, RNA in situ) PMID:16504595
- th (tyrosine hydroxylase): (Larval:Day 5, immunohistochemistry) PMID:23404108

Further genes annotated to more specific terms (2):
fgf8a, drd1b
